Organism: Homo sapiens
Source: Enrichr library Rare Diseases GeneRIF Gene Lists
Set type: genes associated with a disease
Resource: https://www.ncbi.nlm.nih.gov/gene/about-generif

Genes (117):
- ABLIM1 (actin binding LIM protein 1)
- ACTA1 (actin alpha 1, skeletal muscle)
- ADIPOQ (adiponectin, C1Q and collagen domain containing)
- AKT1 (AKT serine/threonine kinase 1)
- ANO5 (anoctamin 5)
- AR (androgen receptor)
- ATN1 (atrophin 1)
- ATP2A1 (ATPase sarcoplasmic/endoplasmic reticulum Ca2+ transporting 1)
- ATXN1 (ataxin 1)
- ATXN3 (ataxin 3)
- ATXN8 (ataxin 8)
- ATXN8OS (ATXN8 opposite strand lncRNA)
- BGN (biglycan)
- BIN1 (bridging integrator 1)
- C9orf72 (C9orf72-SMCR8 complex subunit)
- CACNA1S (calcium voltage-gated channel subunit alpha1 S)
- CASP3 (caspase 3)
- CASP8 (caspase 8)
- CAT (catalase)
- CCND1 (cyclin D1)
- CCND3 (cyclin D3)
- CDC42 (cell division cycle 42)
- CDC42BPA (CDC42 binding protein kinase alpha)
- CDC42BPB (CDC42 binding protein kinase beta)
- CDC42BPG (CDC42 binding protein kinase gamma)
- CDKN2A (cyclin dependent kinase inhibitor 2A)
- CELF1 (CUGBP Elav-like family member 1)
- CELF2 (CUGBP Elav-like family member 2)
- CLCN1 (chloride voltage-gated channel 1)
- CNBP (CCHC-type zinc finger nucleic acid binding protein)
- DDX5 (DEAD-box helicase 5)
- DICER1 (dicer 1, ribonuclease III)
- DM1-AS (DM1 locus antisense RNA)
- DMD (dystrophin)
- DMPK (DM1 protein kinase)
- DNM2 (dynamin 2)
- DTNA (dystrobrevin alpha)
- DTNBP1 (dystrobrevin binding protein 1)
- FAM89B (family with sequence similarity 89 member B)
- FCGRT (Fc gamma receptor and transporter)
- FEN1 (flap structure-specific endonuclease 1)
- FMR1 (fragile X messenger ribonucleoprotein 1)
- FXN (frataxin)
- GGT1 (gamma-glutamyltransferase 1)
- GSK3B (glycogen synthase kinase 3 beta)
- HK2 (hexokinase 2)
- HNRNPK (heterogeneous nuclear ribonucleoprotein K)
- HSPB2 (heat shock protein family B (small) member 2)
- HTT (huntingtin)
- INSR (insulin receptor)
- KCNMA1 (potassium calcium-activated channel subfamily M alpha 1)
- KCNN3 (potassium calcium-activated channel subfamily N member 3)
- KCNQ1 (potassium voltage-gated channel subfamily Q member 1)
- LAMA2 (laminin subunit alpha 2)
- LDB3 (LIM domain binding 3)
- LEP (leptin)
- LIG1 (DNA ligase 1)
- LIMK1 (LIM domain kinase 1)
- LYN (LYN proto-oncogene, Src family tyrosine kinase)
- MAPT (microtubule associated protein tau)
- MBNL1 (muscleblind like splicing regulator 1)
- MBNL2 (muscleblind like splicing regulator 2)
- MBNL3 (muscleblind like splicing regulator 3)
- MEF2C (myocyte enhancer factor 2C)
- MIR1-1 (microRNA 1-1)
- MIR1-2 (microRNA 1-2)
- MIR141 (microRNA 141)
- MIR206 (microRNA 206)
- MMP14 (matrix metallopeptidase 14)
- MSH3 (mutS homolog 3)
- MTMR1 (myotubularin related protein 1)
- MTOR (mechanistic target of rapamycin kinase)
- MYEF2 (myelin expression factor 2)
- MYH14 (myosin heavy chain 14)
- MYOG (myogenin)
- MYOM1 (myomesin 1)
- NEDD4 (NEDD4 E3 ubiquitin protein ligase)
- NKX2-5 (NK2 homeobox 5)
- PCBP2 (poly(rC) binding protein 2)
- PCNA (proliferating cell nuclear antigen)
- PCSK9 (proprotein convertase subtilisin/kexin type 9)
- PDLIM3 (PDZ and LIM domain 3)
- PDPK1 (3-phosphoinositide dependent protein kinase 1)
- PLCB1 (phospholipase C beta 1)
- PRKCA (protein kinase C alpha)
- PRKCB (protein kinase C beta)
- PTBP1 (polypyrimidine tract binding protein 1)
- RAN (RAN, member RAS oncogene family)
- RBFOX1 (RNA binding fox-1 homolog 1)
- ROCK1 (Rho associated coiled-coil containing protein kinase 1)
- RYR1 (ryanodine receptor 1)
- SCN4A (sodium voltage-gated channel alpha subunit 4)
- SCN5A (sodium voltage-gated channel alpha subunit 5)
- SLC1A2 (solute carrier family 1 member 2)
- SLITRK1 (SLIT and NTRK like family member 1)
- SOD1 (superoxide dismutase 1)
- SP1 (Sp1 transcription factor)
- SPEN (spen family transcriptional repressor)
- SRA1 (steroid receptor RNA activator 1)
- SRC (SRC proto-oncogene, non-receptor tyrosine kinase)
- SRSF4 (serine and arginine rich splicing factor 4)
- STAU1 (staufen double-stranded RNA binding protein 1)
- SYNC (syncoilin, intermediate filament protein)
- SYNM (synemin)
- TCF4 (transcription factor 4)
- TDP1 (tyrosyl-DNA phosphodiesterase 1)
- TF (transferrin)
- TNF (tumor necrosis factor)
- TNNT1 (troponin T1, slow skeletal type)
- TNNT2 (troponin T2, cardiac type)
- TNNT3 (troponin T3, fast skeletal type)
- TOP1 (DNA topoisomerase I)
- TPM3 (tropomyosin 3)
- VCP (valosin containing protein)
- VEGFA (vascular endothelial growth factor A)
- WASL (WASP like actin nucleation promoting factor)
- ZNF37A (zinc finger protein 37A)

Gene set: Congenital myotonic dystrophy
